Mesenchymal stromal cell, Blood vessel
Homo sapiens, CellMarker 2.0

Cell Ontology: CL:0000134
Papers: Placental mesenchymal stromal cells derived from blood vessels or avascular tissues: what is the better choice to support endothelial cell function?. Stem cells and development 2014 (PMID 25244528)
Tissue: Blood vessel
Condition: normal

Marker genes (1):
- THY1 (Thy-1 cell surface antigen): reported as CD90; experiment (PMID 25244528)
